Organism: Bos taurus
Source: Gene Ontology annotations
Aspect: biological process
Evidence codes: IEA electronic annotation

Genes annotated directly (1):
- AMH (anti-Mullerian hormone): involved in, IEA

GO term: gonadal mesoderm development
The process whose specific outcome is the progression of the gonadal mesoderm over time, from its formation to the mature structure. The gonadal mesoderm is the middle layer of the three primary germ layers of the embryo which will go on to form the gonads of the organism.
Identifier: GO:0007506
Parent terms: is a developmental process involved in reproduction; is a mesoderm development; is a mesenchyme development; part of gonad development
